Gene list: pentabrominated diphenyl ether 100
Species: Homo sapiens
Database: Harmonizome dataset CTD Gene-Chemical Interactions
Link: http://ctdbase.org/detail.go?type=chem&acc=C517827
Set type: chemical
Association: gene-chemical associations by manual literature curation
Measurement: association by literature curation

Genes (8):
- AHR (aryl hydrocarbon receptor)
- AR (androgen receptor)
- CYP1A1 (cytochrome P450 family 1 subfamily A member 1)
- ESR1 (estrogen receptor 1)
- ESR2 (estrogen receptor 2)
- NR3C1 (nuclear receptor subfamily 3 group C member 1)
- PGR (progesterone receptor)
- SULT1A1 (sulfotransferase family 1A member 1)
